Organism: Homo sapiens
Source: CellMarker 2.0
Tissue: Endometrium
Condition: normal

Marker genes (10):
- CD34 (CD34 molecule): experiment (PMID 28761446)
- PTPRC (protein tyrosine phosphatase receptor type C): reported as CD45; experiment (PMID 28761446)
- ALCAM (activated leukocyte cell adhesion molecule): reported as CD166; experiment (PMID 28761446)
- ENG (endoglin): experiment (PMID 23801620, 28761446)
- HLA-DR: experiment (PMID 28761446)
- MHC class I: experiment (PMID 28761446)
- HLA-ABC: experiment (PMID 28761446)
- THY1 (Thy-1 cell surface antigen): reported as CD90; experiment (PMID 23801620, 28761446)
- CD14 (CD14 molecule): experiment (PMID 28761446)
- NT5E (5'-nucleotidase ecto): reported as CD73; experiment (PMID 28761446)

Cell type: Mesenchymal stem cell, Endometrium
Cell Ontology: CL:0000134
Papers: [Isolation and identification of human endometrial stromal stem cells]. Zhejiang da xue xue bao. Yi xue ban = Journal of Zhejiang University. Medical 2013 (PMID 23801620) | Characteristics of Human Endometrium-Derived Mesenchymal Stem Cells and Their Tropism to Endometriosis. Stem cells international 2017 (PMID 28761446)
